Cell type: Monocyte, Artery
Species: Mus musculus
Database: CellMarker 2.0
Cell Ontology: CL:0000576
Papers: Puerarin inhibits cardiac fibrosis via monocyte chemoattractant protein (MCP)-1 and the transforming growth factor-beta1 (TGF-beta1) pathway in myocardial infarction mice. American journal of translational research 2016 (PMID 27830026) | Arterial Sca1 + Vascular Stem Cells Generate De Novo Smooth Muscle for Artery Repair and Regeneration. Cell stem cell 2019 (PMID 31883835) | Impact of Local Alloimmunity and Recipient Cells in Transplant Arteriosclerosis. Circulation research 2020 (PMID 32689904) | Single-Cell Genomics Reveals a Novel Cell State During Smooth Muscle Cell Phenotypic Switching and Potential Therapeutic Targets for Atherosclerosis in Mouse and Human. Circulation 2020 (PMID 32962412) | Single-Cell RNA Sequencing Reveals the Temporal Diversity and Dynamics of Cardiac Immunity after Myocardial Infarction. Small methods 2022 (PMID 35023642)
Tissue: Artery
Condition: normal

Marker genes (6):
- Ly6c1 (lymphocyte antigen 6 family member C1): experiment (PMID 32962412)
- Ly6c2 (lymphocyte antigen 6 family memberC2): experiment (PMID 31883835, 35023642)
- Fcgr3 (Fc receptor, IgG, low affinity III): experiment (PMID 32689904)
- Cd14 (CD14 antigen): experiment (PMID 32689904)
- Plac8 (placenta-specific 8): experiment (PMID 35023642)
- Adgre1 (adhesion G protein-coupled receptor E1): reported as F4/80; experiment (PMID 27830026)
